# Aldosterone 18-glucuronide

Organism: Homo sapiens
Source: Harmonizome dataset HMDB Metabolites of Enzymes
Set type: metabolite
Association: protein-metabolite associations by manual literature curation
Measurement: association by literature curation

Genes (18):
- UGT2B15 (UDP glucuronosyltransferase family 2 member B15)
- UGT1A6 (UDP glucuronosyltransferase family 1 member A6)
- UGT2B17 (UDP glucuronosyltransferase family 2 member B17)
- UGT1A8 (UDP glucuronosyltransferase family 1 member A8)
- UGT2B28 (UDP glucuronosyltransferase family 2 member B28)
- UGT2A3 (UDP glucuronosyltransferase family 2 member A3)
- UGT1A1 (UDP glucuronosyltransferase family 1 member A1)
- UGT1A5 (UDP glucuronosyltransferase family 1 member A5)
- UGT2B11 (UDP glucuronosyltransferase family 2 member B11)
- UGT2B7 (UDP glucuronosyltransferase family 2 member B7)
- UGT2B4 (UDP glucuronosyltransferase family 2 member B4)
- UGT1A4 (UDP glucuronosyltransferase family 1 member A4)
- UGT1A3 (UDP glucuronosyltransferase family 1 member A3)
- UGT1A10 (UDP glucuronosyltransferase family 1 member A10)
- UGT1A9 (UDP glucuronosyltransferase family 1 member A9)
- GUSB (glucuronidase beta)
- UGT2A1 (UDP glucuronosyltransferase family 2 member A1 complex locus)
- UGT1A7 (UDP glucuronosyltransferase family 1 member A7)

Link: http://www.hmdb.ca/metabolites/HMDB10345
